Kinase: MAP3K6 (mitogen-activated protein kinase kinase kinase 6)
Species: Homo sapiens
Database: KEA3, prePPI library
Content: binding partners predicted by PrePPI

Interacting proteins (557):
DRD4, CDKN1A, CDK5, TSSK1B, CSNK1G2, FGFR1, THBS1, ACVRL1, XRCC5, TRIB2, ALK, GNA11, MAPK14, CUL1, FGFR2, PHLDA3, FZR1, STK3, SH2D3C, STK40, PAK1, ACAP1, PRKCZ, SRC, PRKCD,
MINK1, AGAP5, PRKAR1B, PSME3, PLK5, HDAC4, BCR, CRKL, CAMK2A, AR, RPS6KB2, MAP2K6, ROR2, CDC20, EPHB6, ULK2, FOXO1, CCNO, ESPN, TAOK3, DAPK3, MAP2K5, BMP2, EPHB2, CSNK2A3,
EDN3, CNPPD1, EP300, TRAF4, RIPK2, MAPK8IP1, NTRK3, ROCK2, ACVR2A, YWHAG, PRKACA, UBR5, RAPGEF3, SNCA, RBM14, PLK1, GAK, C1QTNF2, DBNL, CDK10, PLEKHO2, GNAI3, MAP2K3, PPP5C, MAST2,
RHOA, POTEJ, IRAK1, RPS6KA1, MAST3, MAP3K6, RPS6KA4, PRKAR1A, ATM, ZFP36, PAK4, ABL1, GRK2, PRKAR2B, CDC42BPG, CCNI, CDK16, IRS1, PLK3, PAK3, RHOC, STK4, PAK5, PAK2, TYK2,
RASSF1, HIPK3, HGS, CDC37, EPHB1, TERF2, CDC42EP5, NEK3, PAK6, CDK6, TNFSF13B, SMAD7, MAP3K4, AKT2, ARRB2, PRKCQ, PPP1R12C, ANKK1, PRKCB, STRADA, ELAVL1, NEK9, CCNL2, TRPV4, PML,
CDC16, PRKD3, SMAD3, MAP3K1, ANKRD65, MAP3K20, RAD50, MAP2K2, ITK, ACVR1B, CAMKK1, CCNY, JAK2, IRS2, ROCK1, TGFBR2, ATP5F1A, SMURF1, MAP3K13, AKT1, JAK3, MAP3K11, GRM1, DDR2, PPP2R1A,
STAT5A, MAP2K1, SIK1, CCNB1, ELANE, NPM1, PDGFRB, ANKRD34B, MLLT1, GRM4, GRK1, TNFRSF11A, SH3RF1, BCAR1, TRAF1, DMPK, NFKB1, JUN, MAP4K1, MDM2, FKBP1A, CCNT1, BARD1, CAV1, PHKG1,
TAOK2, TNKS, EPHA5, MUL1, APOA1, BRAF, CDK7, MAPK7, INSR, MASTL, CSNK1D, TNFSF11, TRIB3, TRAF5, NFKB2, SBNO2, AGAP3, CASKIN2, FCER1A, ARRB1, ITSN1, INPPL1, PTEN, ANKS3, CXCR4,
MAP3K3, ITGA5, IKBKB, CSNK1A1, SH2D3A, APC, CCNG1, TP53, EDN1, CASP8, MAPK8, MAP4K2, PRKAA2, CHUK, HSPA4, FGFR3, MYLK2, SFN, SOX2, PLK2, CDK11B, BMPR1A, MAP3K14, HSP90AA1, HIPK2,
SHMT2, MAP2K4, EPHA2, PDE6H, GRB2, CD28, WNK2, GNB2, ENG, AMHR2, CDK2, PRKAA1, GNB4, CDK15, LATS1, PDGFB, TGFBR1, ANKRD24, MAPK1, TRAF6, IBTK, CSNK1E, MAPK4, RET, MAP3K2,
PDCD4, MDFI, PRKD2, CDK9, FLT1, DUSP7, MAP2K7, TSC2, CDC42BPB, TGFA, MAP4K3, PIM1, EPHA4, MAP4K5, PKN1, MATK, GHRL, ZEB2, MAP3K10, NTRK1, YWHAB, TTBK1, PRKCH, ABTB2, MDFIC,
YWHAZ, PRKCA, YWHAE, SOCS3, CDK18, RTEL1, GSK3B, EPHA3, ASB10, CC2D1A, CDKN2C, ANKS4B, PSMD2, NOTCH2, DUSP3, MAP3K9, SQSTM1, VRK3, TPD52L1, CAMKK2, NMI, ARAF, NRBP1, CCNE2, DYRK1A,
EGFR, PRKAB1, EIF2AK1, TAOK1, MAPK10, CSNK2A2, ADRA2B, SIRT1, CAMK2D, TRIB1, TNF, PTK6, HSPA5, GNAZ, LRRK2, TNFRSF1A, HDAC3, LTBR, IL31RA, MAPK12, NPHS1, STK38, PRKAG1, STK11, MTOR,
BRCA1, LYN, CHEK1, PRKCE, CCND1, GNAI2, PRKG1, MAST1, NIM1K, BMPR1B, KIT, MSN, ANKRD54, LIMK1, FEM1A, TGFB3, DAPK1, ULK3, CCNA2, CCNK, MARK2, CD81, CASP10, YWHAH, PSMD4,
PRKCI, CDKN2D, NFKBID, AP2A1, JAK1, ESR1, ACAP2, IKBKE, CAMK1, TEK, CBLC, GUCY2D, TLR9, APP, NUAK1, TSSK2, CCNE1, BMX, CCNP, S1PR2, RPS6KA2, GNAQ, MKNK1, TRIM28, BIRC2,
BTRC, CCND3, ANKRD37, MARK4, IKBKG, ADRB2, MAPK11, PRKCG, SRPK2, SHC1, VAV2, HSP90AB1, PRKACB, CNKSR3, PPP1R27, MAST4, RIPK3, RIPK1, MADD, MAPK15, PRKAR2A, MAP3K7, SYK, TGFB1, GIT1,
CDC27, CNTD1, PSKH1, CDK4, PPARGC1A, TOR1AIP1, RPS6KA3, PNCK, IRAK3, IRAK2, PDPK1, TLR6, MAP3K21, PKIA, IGF1R, CCNF, BCORL1, MAPK6, GNB1, BIRC7, HCK, DUSP9, DVL2, ESPNL, KALRN,
CDK11A, MKNK2, CDKN2B, PEBP1, RABGAP1L, AURKA, HACD3, PSKH2, BMPR2, GRK5, MAPK9, FGD4, STAT3, STUB1, PIM2, PRDX1, DUSP16, DUSP4, CTNNB1, OXSR1, ILK, TNK2, PHKG2, DGKZ, MAP3K5,
SOCS1, MAPK3, PTPN11, PRKAB2, MAPKAPK2, MAPK8IP3, SPHK2, PRKD1, PRKACG, ERN1, BCCIP, YWHAQ, LATS2, PDE6G, LIMK2, HIPK4, DYRK1B, RBL1, NFKBIA, OTUD7B, ERCC6, DUSP10, STRADB, CSK, MAPKBP1,
TRAF7, UACA, STK25, ERN2, CHEK2, CDK5R1, RELA, AXIN1, PKIG, CCND2, ERBB2, MYOD1, FGFR4, ATR, PSMD1, STK32C, CDK1, PIK3CB, NCOR1, KSR1, TSSK3, GRK6, PTPN1, TRAF2, PRKAG2,
PTK2, H2AX, NRBP2, ERBB3, MIB2, TERF1, SMAD6, EPHA8, ARHGEF6, TSSK6, PKN3, BUB1B, FLNA, PDGFRA, TP73, CSNK2A1, CCNT2, DAXX, STAT1, PKMYT1, RAF1, MEN1, GPS2, PTK2B, ANKRD34A,
SPEG, FRS2, TNIK, MAP3K8, MAPKAPK5, GUCY2F, SCYL1, MARK3, AGAP1, DAG1, UIMC1, TESK1, NOTCH1, EPHB4, FKBP8, GIT2, NPR2, FYN, MAP3K12, GSK3A, CDK5R2, CDKN2A, MAPK8IP2, NEK6, HSPD1,
FES, PPP1R16A, F12, SORBS3, IL1B, AP2A2, BRSK2
